Organism: Drosophila melanogaster
Source: TFLink, small- and large-scale evidence

Targets (27):
4E-T, ABCD, anne, apolpp, ATPsynbeta, bip2-RA, Cadps, CaMKII, CG11076, CG1909, CG31998, CG31998-RA, CG32016-RC, CG33941, Crk, Dyrk3, ey, MED26, myo, PIP4K, PlexB, Rad23, RpS3A, Taf3, zfh2,
Zip102B, Zyx

Transcription factor: Set1 (SET domain containing 1)
